Organism: Rattus norvegicus
Source: Gene Ontology annotations
Aspect: molecular function
Evidence codes: IEA electronic annotation; ISO sequence orthology

Genes annotated directly (1):
- Pudp: enables, IEA; ISO

GO term: pseudouridine 5'-phosphatase activity
Catalysis of the reaction: pseudouridine 5'-phosphate + H2O = pseudouridine + phosphate.
Identifier: GO:1990738
Parent terms: is a phosphatase activity
